# Eye_CT3_retinal rod cell

Organism: Homo sapiens
Source: Harmonizome dataset HuBMAP ASCT+B Annotations
Set type: cell type
Association: gene-cell type associations from curated genetic association studies
Measurement: association by various assays and literature curation

Genes (8):
- GNAT1 (G protein subunit alpha transducin 1)
- GNB1 (G protein subunit beta 1)
- GNGT1 (G protein subunit gamma transducin 1)
- NR2E3 (nuclear receptor subfamily 2 group E member 3)
- NRL (neural retina leucine zipper)
- PDC (phosducin)
- RHO (rhodopsin)
- SAG (S-antigen visual arrestin)

Link: http://purl.obolibrary.org/obo/CL_0000604
